# metanotum

Organism: Drosophila melanogaster
Source: FlyBase phenotype annotations (phenotypic class, or the anatomical structure affected)

Any notum (FBbt:00004552) that is part of some metathoracic segment (FBbt:00000019).

Genes whose perturbation gives this phenotype (2):
- pum (pumilio): pum<680> PMID:22514614; pum<01688> PMID:22514614
- Ubx (Ultrabithorax): Ubx<1> (somatic clone) PMID:6961417

Further genes annotated to more specific terms (9):
trx tup mor amos exd sd Scr Dsp1 gcm

Identifier: FBbt:00004622
Synonyms: metathoracic notum; metathoracic tergum; metonotum
Parent terms: is a notum; part of adult external metathorax
Child terms with annotated genes: metathoracic laterotergite (10)
